Pyruvate dehydrogenase kinase (PDHK)
Therapeutic Target Database, clinical trial target

Synonyms: PDH kinase
Class: Kinase

Drugs by highest clinical status
Phase 2: JTT-251 (inhibitor)
Phase 1: JTT-861
